microRNA set: negative regulation of mitotic DNA damage checkpoint (GO:1904290)
Species: Mus musculus
Database: miEAA, GO Annotations indirect mature

microRNAs (1):
- mmu-miR-34a-5p
